Gene set: TBP
Species: Homo sapiens
Database: Harmonizome dataset Hub Proteins Protein-Protein Interactions
Description: TATA box binding protein. Initiation of transcription by RNA polymerase II requires the activities of more than 70 polypeptides. The protein that coordinates these activities is transcription factor IID (TFIID), which binds to the core promoter to position the polymerase properly, serves as the scaffold for assembly of the remainder of the transcription complex, and acts as a channel for regulatory signals. TFIID is composed of the TATA-binding protein (TBP) and a group of evolutionarily conserved proteins known as TBP-associated factors or TAFs. TAFs may participate in basal transcription, serve as coactivators, function in promoter recognition or modify general transcription factors (GTFs) to facilitate complex assembly and transcription initiation. This gene encodes TBP, the TATA-binding protein. A distinctive feature of TBP is a long string of glutamines in the N-terminus. This region of the protein modulates the DNA binding activity of the C terminus, and modulation of DNA binding affects the rate of transcription complex formation and initiation of transcription. The number of CAG repeats encoding the polyglutamine tract is usually 32-39, and expansion of the number of repeats increases the length of the polyglutamine string and is associated with spinocerebellar ataxia 17, a neurodegenerative disorder classified as a polyglutamine disease. Two transcript variants encoding different isoforms have been found for this gene. [provided by RefSeq, Feb 2010] (NCBI Entrez Gene Database, 6908)
Link: http://www.ncbi.nlm.nih.gov/gene/6908
Set type: hub protein
Association: protein-hub protein associations from aggregated protein-protein interaction data
Measurement: association by data aggregation

Genes (140):
ABT1, ACTR10, AHR, ALL1, AR, ATF4, ATXN7, BCL3, BRD2, BRF1, BRF2, BTAF1, CAND2, CBX5, CITED2, COL26A1, CREG1, CREM, CTBP1, CTNNB1, CXXC1, DDX5, DHX9, DR1, DRAP1,
E2F1, EDF1, ELF3, ELN, ESR1, FATE1, FOS, FOXF2, FOXP3, GTF2A1, GTF2A1L, GTF2A2, GTF2B, GTF2E1, GTF2E2, GTF2F1, GTF2F2, GTF2H4, GTF3C2, GTF3C3, GTF3C4, GTF3C5, HAP1, HDAC1, HMGB1,
HNRNPH2, HNRNPK, HSF1, HTT, IKZF1, JUN, JUND, KAT2B, KDM5A, KLF5, MCM2, MDM2, MKX, MSX1, MYC, NACA, NCOA1, NCOA3, NCOA6, NFKBIB, NFYB, NFYC, NR3C1, PAX3, PAX5,
PAX6, PIAS1, PIAS3, POLR1G, POLR2A, POLR3C, POLR3F, POU2F1, POU2F2, POU3F2, PSMC2, RB1, REL, RELA, REST, RNF4, RRN3, RUVBL1, RUVBL2, RXRA, SET, SETD7, SIN3A, SMARCA2, SNAPC1,
SNAPC2, SNAPC4, SNURF, SP1, SPI1, SPIB, SUB1, TADA2B, TAF1, TAF10, TAF11, TAF12, TAF13, TAF15, TAF1A, TAF1B, TAF1C, TAF1D, TAF1L, TAF2, TAF3, TAF4, TAF5, TAF6, TAF7,
TAF7L, TAF8, TAF9, TBP, TBPL1, TCEA1, TCF12, TEAD1, TP53, TRAM2, TRIP4, UBTF, WDR62, YWHAE, ZNF76
